Organism: Sus scrofa
Source: Gene Ontology annotations
Aspect: molecular function
Evidence codes: IBA biological aspect of ancestor; IEA electronic annotation

Genes annotated directly (4):
- CNTFR (ciliary neurotrophic factor receptor): enables, IBA
- IL6R (interleukin 6 receptor): enables, IBA
- IL6ST (interleukin 6 cytokine family signal transducer): contributes to, IEA
- IL11RA (interleukin 11 receptor subunit alpha): enables, IBA

GO term: interleukin-11 binding
Binding to interleukin-11.
Identifier: GO:0019970
Synonyms: IL-11 binding
Parent terms: is a growth factor binding; is a cytokine binding
